Organism: Mus musculus
Source: CellMarker 2.0
Tissue: Fetal liver
Condition: normal

Marker genes (2):
- Ncam1 (neural cell adhesion molecule 1): experiment (PMID 32690901)
- Pdgfra (platelet derived growth factor receptor, alpha polypeptide): experiment (PMID 32690901)

Cell type: Septum transversumal cell(STC), Fetal liver
Papers: Comparative analysis of cell lineage differentiation during hepatogenesis in humans and mice at the single-cell transcriptome level. Cell research 2020 (PMID 32690901)
